Organism: Mus musculus
Source: miEAA, NPInter mature

microRNAs (6):
mmu-miR-6382 mmu-miR-10a-5p mmu-miR-206-3p mmu-miR-1a-3p mmu-miR-10b-5p mmu-miR-6349

microRNA set: NONMMUG030918
